GO term: mitotic G2/M transition checkpoint
Species: Drosophila melanogaster
Database: Gene Ontology annotations
Description: A cell cycle checkpoint that detects and negatively regulates progression from G2 to M phase as part of a mitotic cell cycle.
Identifier: GO:0044818
Parent terms: is a mitotic cell cycle checkpoint signaling; is a negative regulation of G2/M transition of mitotic cell cycle
Child terms with annotated genes: mitotic G2 DNA damage checkpoint signaling (11); mitotic DNA replication checkpoint signaling (11)
Aspect: biological process
Evidence codes: IBA biological aspect of ancestor; IMP mutant phenotype

Genes annotated directly (2):
- Cdk1 (Cyclin-dependent kinase 1): involved in, IMP PMID:24214341
- CG5181 (uncharacterized protein): involved in, IBA

Further genes annotated to more specific terms (17):
mus101, mei-41, CG11839, mus304, Cdc7, Rad17, CG43295, l(2)dtl, Claspin, mre11, chif, tefu, Hus1-like, grp, nbs, Tctp, Dsor1
